Cerebellar Ataxia
Homo sapiens, Harmonizome dataset DisGeNET Gene-Phenotype Associations

A cerebellar disease characterized by ataxia originating in the cerebellum. (Human Disease Ontology, DOID_0050753)

Link: https://www.disgenet.org/browser/0/1/0/C1832585
Set type: phenotype
Association: gene-phenotype associations curated from genetic association studies
Measurement: genetic association by data aggregation from genome-wide association and other genetic association studies

Genes (423):
SRD5A3 KCNB1 XRCC1 ARMH1 TPO ATXN3 SGCG CBLN1 GH1 SURF1 USP14 TTPA CACNA2D2 PIK3CA NBN CDC25C SLC2A1 ERLIN1 SEZ6L2 PUM1 CCDC6 GCA BRD4 CACNA1A ALDH18A1
ZNF234 DENR PRICKLE1 PIK3CG ANO10 SOX4 OPA3 TSFM MTO1 ARSA POLD1 STXBP1 TRH PCDH12 CBLN4 TPP1 CRH WDR81 ZUP1 ABCA2 DOCK3 CHRNA4 UBA5 DNM1L GLB1
SOX2 PRNP MID1 GRIK4 PLEKHG2 SLC9A1 NTRK1 ATXN1 CXCL2 KCNA2 CDH23 TUBB2A ERLIN2 ANK1 LIG3 RPS4X PPT2 LANCL1 LMNB2 CDC50A SLC7A9 LGI1 MAPK14 GAD2 ARSG
SEL1L EBF3 LIG1 SETX FUS CTBP1 RNF19A AFP POLR3A SCN8A FBXO32 GFAP NKX2-1 SLC12A9 BRCA1 SYNE1 ATXN10 IFRD1 CACNA1G MAPK1 ITM2B SACS HSPB3 EIF2S2 RPL27A
HSD17B4 KCNN3 AQP4 CLN5 UCHL1 SLC9A6 POLG ZFYVE26 ATCAY ATP1A3 EBNA1BP2 NLRP3 HEPACAM PIK3CD NUP93 KIF20B GJC2 IREB2 FOXO3 SOD1 MTSS1 MAP3K20 ATP1A2 EGF POLDIP2
EIF2B1 GAD1 FGF9 DNER ERCC8 ATM AARS2 FMR1 ARHGAP26 L1CAM GRM1 CCND1 MSTO1 DAP RFX3 VAMP1 GLUD2 ATP2B2 SPAST MEF2B DAB1 MVK DLG4 ERBB2 ATXN7
PPP2R2B MLC1 PMM2 PINK1 AIMP2 RORA IGFALS RFC1 COX8A GNAL CAMKMT MTCL1 CUL4B KCNMA1 KIF1A ANO3 ANKRD1 GRM5 CDK1 AIFM1 PLS3 UTRN ELF2 GRAP2 TMEM240
TBP KLHL1 ENO2 UEVLD GOSR2 MINDY3 TTBK2 RABEPK TPM3 AFG3L2 FAN1 CHCHD10 KCNC3 CRK TTR CSTB DPP6 MT-ND4 COA6 HTT PLEKHG4 ATP2B3 OPHN1 LY6E FYN
ADGRB3 BRSK2 CACNB4 GBA2 ATP8A2 GRIN2A PIK3CB COQ5 DNMT1 CALM1 IL9 RPSA PRKCB ERCC4 PRKCA PNKP SPG7 TTC19 CILK1 ARHGEF2 CHD6 HOMER1 ELOVL5 THG1L DNAJC19
PAH APOB SPTBN1 NEFL TP53INP2 TRPC1 SLC1A3 GJB6 SNCA RNF216 TGM2 KIF7 TSHZ1 SLC25A46 SCARB1 TOP2A GSN SLC6A3 TWNK PDHA1 FXN MECP2 GJB2 NFASC MMP3
PRUNE2 DLG3 PNPLA6 ATXN7L3B CAMTA1 TDP1 VWA3B ATP13A2 CAPN1 ALK MMP1 TIMM8A PARP1 SCN1A CA8 RNF138 TP53 NOP56 COQ8A ATG5 CRMP1 ACER3 KCND3 ZIC1 HMBS
WWOX CP TRPA1 FN1 RNASE2 CHEK2 ABCD1 PMPCA STUB1 CBLL2 CNTNAP2 SIL1 AARS1 BDNF SPTBN2 UFM1 ATN1 SPG11 RUBCN SAR1A NPC1 KIF1C AR MMP10 ZIC2
CALM3 IFNG SNX14 MT-CO2 CDKN1A RGS6 EIF2B2 TBC1D24 PRKN TGM6 PEX10 UBE3A AGTPBP1 SLC9C2 ATXN2 CHP1 CAMK4 AHSA1 MRE11 MAG PDYN SAMD9L C9orf72 CYP7B1 PRRT2
TRIO HSPD1 MT-ATP6 ZIC4 KMT2D IFT140 NLRP2 OGG1 DAPK2 CWF19L1 DARS2 RAD51 FGF21 ITPR1 OPA1 DNM1 DEAF1 CIZ1 TOP1 CPLX1 PRKCG POLR3B NCDN HSPB2 KHDRBS1
UCN APTX GALC GRID2 MARS2 DLD GDAP2 ACHE SYNM GALT PIK3R5 MUL1 KCNA5 LMNB1 ALAS2 SLC52A2 BRAT1 SMAD2 KCNC2 IGLON5 TRPC3 DLGAP4 SNAP25 CAT PKN1
GOLGA2 CALM2 PLA2G6 ACTB HOMER3 IKBKB ST20-MTHFS PSEN1 COX20 KCNC1 KCNJ10 CASP3 ELOVL4 TINF2 GAA SCYL1 SAMD9 SQSTM1 PANK1 VPS13D TP63 HSPA4 SYNGAP1 NUFIP2 KCNA6
LAMA2 ZFYVE9 KCNA1 WARS2 EIF2B4 TDP2 SUN2 FGF14 HSPB1 MSL3 PRF1 TMEM67 VLDLR COQ2 ACR PRND MTHFS RELN PCYT1A ABCB7 KRIT1 IRF2BPL PSMD7
